# Symptomatic menopause

Organism: Homo sapiens
Source: Enrichr library PheWeb 2019
Set type: genes mapped to variants associated with a trait
Resource: http://pheweb.sph.umich.edu/

Genes (32):
AC002472.1, ALDH1A3, ARHGEF3, ASB7, ATP9B, AVL9, CDH22, CDKAL1, EEPD1, ERBB4, IFTAP, KIRREL3, LGI1, LHX5, LSM5, NFASC, NFKBIA, NLRP12, OR5AP2, OR5AR1, OR5M10, P2RX6, PDZD2, PRKAG2, PSMA6,
RBM19, RBMS3, SLC6A15, SPRY2, TENT4A, VSTM2L, ZNF474
